# interleukin-6-mediated signaling pathway

Organism: Homo sapiens
Source: Harmonizome dataset GO Biological Process Annotations 2023
Set type: biological process
Association: gene-biological process associations from curated gene annotations
Measurement: association by literature curation

A series of molecular signals initiated by the binding of interleukin-6 to a receptor on the surface of a cell, and ending with regulation of a downstream cellular process, e.g. transcription. (Gene Ontology, GO_0070102)

Genes (14):
SPI1, JAK1, CTR9, STAT3, IL6R, JAK2, ST18, FER, SMAD4, SRC, IL6, IL6ST, CEBPA, YAP1

Link: http://amigo.geneontology.org/amigo/term/GO_0070102
